# coronary artery morphogenesis

Organism: Macaca mulatta
Source: Gene Ontology annotations
Aspect: biological process
Evidence codes: IEA electronic annotation

The process in which the anatomical structures of coronary arteries are generated and organized. Coronary arteries are blood vessels that transport blood to the heart muscle.

Genes annotated directly (3):
- LRP2 (LDL receptor related protein 2): involved in, IEA
- NOTCH1 (notch receptor 1): involved in, IEA
- TGFBR1 (transforming growth factor beta receptor 1): involved in, IEA

Identifier: GO:0060982
Parent terms: is a artery morphogenesis; is a coronary vasculature morphogenesis
